mesothoracic tibial trichoid sensillum
Drosophila melanogaster, Alliance of Genome Resources curated wild-type expression

Any trichoid sensillum (FBbt:00005184) that is part of some mesothoracic tibia (FBbt:00004687).

Identifier: FBbt:00004390
Synonyms: mesothoracic tibial sensillum trichodeum
Parent terms: is a mesothoracic leg sensillum; is a trichoid sensillum; part of mesothoracic tibia

Genes expressed here (1):
- NaCP60E (Na channel protein 60E): (adult stage, immunohistochemistry) PMID:12488978
